Organism: Homo sapiens
Source: miEAA, NPInter mature

microRNAs (2):
hsa-miR-615-3p, hsa-miR-149-3p

microRNA set: ESPL1
